Deropeltis cf. erythrocephala JT-2004: curated Gene Ontology annotations
Source: UniProt-GOA
Evidence codes: EXP inferred from experiment

extracellular region (cellular component, GO:0005576)
- P84379 (Periviscerokinin-2.1): located in, EXP PMID:15626499
